mitochondrial tRNA methylation
Dictyostelium discoideum, Gene Ontology annotations

The posttranscriptional addition of methyl groups to specific residues in a mitochondrial tRNA molecule.

Identifier: GO:0070901
Parent terms: is a tRNA methylation; is a mitochondrial tRNA modification
Aspect: biological process
Evidence codes: IBA biological aspect of ancestor; IEA electronic annotation

Genes annotated directly (1):
- trmt5 (tRNA -methyltransferase): involved in, IBA; IEA
